Organism: Homo sapiens
Source: HGNC gene groups

Members (1):
- CFTR (CF transmembrane conductance regulator)

Gene group: Chloride channels, ATP-gated CFTR (CFTR)
Identifier: HGNC group 309
Parent terms: subgroup of Chloride channels
